Factor: ZNF510 (zinc finger protein 510)
Species: Homo sapiens
Database: GTRD 20.06
Method: at least one ChIP-seq meta-cluster of the factor in the promoter, -1000 to +100 bp from the transcription start site

Bound genes (50):
- ABCC12 (ATP binding cassette subfamily C member 12)
- AC022447.2
- AC135050.5
- ADA (adenosine deaminase)
- ADAMTS9 (ADAM metallopeptidase with thrombospondin type 1 motif 9)
- ALDOA (aldolase, fructose-bisphosphate A)
- ANAPC5 (anaphase promoting complex subunit 5)
- ANGPTL6 (angiopoietin like 6)
- CCPG1 (cell cycle progression 1)
- COG6 (component of oligomeric golgi complex 6)
- CWC25 (CWC25 spliceosome associated protein)
- DNAJC6 (DnaJ heat shock protein family (Hsp40) member C6)
- ENSG00000254929
- ENSG00000267321
- ENSG00000267552
- ENSG00000271949
- ENSG00000277460
- ENSG00000278982
- EPCIP-AS1 (EPCIP antisense RNA 1)
- EVA1C (eva-1 homolog C)
- EXOSC2 (exosome component 2)
- FEM1C (fem-1 homolog C)
- FES (FES proto-oncogene, tyrosine kinase)
- GIT2 (GIT ArfGAP 2)
- GPR180 (G protein-coupled receptor 180)
- HAPLN2 (hyaluronan and proteoglycan link protein 2)
- HEBP2 (heme binding protein 2)
- HMGN3 (high mobility group nucleosomal binding domain 3)
- IFI44L (interferon induced protein 44 like)
- KAT8 (lysine acetyltransferase 8)
- LRRC8C (leucine rich repeat containing 8 VRAC subunit C)
- LRRC8C-DT (LRRC8C divergent transcript)
- MED21 (mediator complex subunit 21)
- MTFMT (mitochondrial methionyl-tRNA formyltransferase)
- MTO1 (mitochondrial tRNA translation optimization 1)
- NCKAP1L (NCK associated protein 1 like)
- NLE1 (notchless homolog 1)
- NOL6 (nucleolar protein 6)
- PAXBP1 (PAX3 and PAX7 binding protein 1)
- PIGB (phosphatidylinositol glycan anchor biosynthesis class B)
- RANBP3L (RAN binding protein 3 like)
- RND1 (Rho family GTPase 1)
- RNF169 (ring finger protein 169)
- RPL23AP67 (ribosomal protein L23a pseudogene 67)
- RPS20P17 (ribosomal protein S20 pseudogene 17)
- TTC1 (tetratricopeptide repeat domain 1)
- TTC28-AS1 (TTC28 antisense RNA 1)
- WNT8A (Wnt family member 8A)
- Y_RNA
- ZNF607 (zinc finger protein 607)
